# delayed onset of cell cycle arrest in mitotic G1 phase in response to nitrogen starvation

Organism: Schizosaccharomyces pombe
Source: PomBase single-locus phenotype annotations

A cellular process phenotype in which the occurrence of cell cycle arrest in response to nitrogen starvation occurs in G1 phase, but begins later than normal.

Genes whose perturbation gives this phenotype (12):
- lsc1 (Lsk1 associated cyclin): lsc1delta (deletion, Flow cytometry data) PMID:22144909
- ssp2 (AMP-activated serine/threonine-protein kinase catalytic subunit Ssp2): ssp2delta (deletion, Flow cytometry data) PMID:22375066
- cdr1 (serine/threonine protein kinase (NIM1 family) Cdr1/Nim1): cdr1delta (deletion, Other) PMID:9843572
- lsg1 (Lsk1 complex gamma subunit lsg1): lsg1delta (deletion, Flow cytometry data) PMID:22144909
- puc1 (G1 cyclin Puc1): puc1+ (wild_type, Overexpression, Flow cytometry data) PMID:8006074; puc1-delta88 (partial_amino_acid_deletion, Overexpression, Flow cytometry data) PMID:8006074
- tif211 (translation initiation factor eIF2 subunit alpha): tif211-S52A (amino_acid_mutation, Not assayed or wild type, Particle size and count assay) PMID:23687372
- tsc1 (Rheb GAP, hamartin Tsc1): tsc1delta (deletion, Flow cytometry data) PMID:16115814
- tor2 (TORC1 serine/threonine protein kinase Tor2): tor2-E2221K (amino_acid_mutation, Not assayed or wild type, Flow cytometry data) PMID:17360675; tor2-L1310P (amino_acid_mutation, Not assayed or wild type, Flow cytometry data) PMID:17360675
- ste11 (DNA-binding transcription factor Ste11): ste11delta (deletion, Flow cytometry data) PMID:15713656; ste11delta (deletion, Flow cytometry data) PMID:22144909
- tsc2 (Rheb GAP, tuberin Tsc2): tsc2delta (deletion, Flow cytometry data) PMID:16115814
- gcn2 (eIF2 alpha kinase Gcn2): gcn2delta (deletion, microscopy) PMID:23687372
- lsk1 (P-TEFb-associated cyclin-dependent protein kinase Lsk1): lsk1delta (deletion, Flow cytometry data) PMID:22144909

Further genes annotated to more specific terms (4):
reb1 srw1 rum1 zfs1

Identifier: FYPO:0000712
Synonyms: delayed cell cycle arrest in mitotic G1 phase in response to nitrogen starvation; delayed onset of cell cycle arrest in mitotic G1 phase during cellular response to nitrogen starvation; delayed onset of cell cycle arrest in mitotic G1 phase in response to nitrogen depletion; delayed onset of cell cycle arrest in mitotic G1 phase in response to nitrogen deprivation; delayed onset of mitotic cell cycle arrest in G1 phase in response to nitrogen starvation; delayed onset of mitotic G1 arrest in response to nitrogen starvation
Parent terms: is a decreased cell cycle arrest in mitotic G1 phase in response to nitrogen starvation
Child terms with annotated genes: decreased and delayed cell cycle arrest in mitotic G1 phase in response to nitrogen starvation (4)
